Organism: Drosophila melanogaster
Source: FlyBase phenotype annotations (phenotypic class, or the anatomical structure affected)

Genes whose perturbation gives this phenotype (1):
- mbm: mbm<N337> (female) PMID:15375215

Phenotype: lobe of mushroom body
